neurohypophysis development
Danio rerio, Gene Ontology annotations

The progression of the neurohypophysis over time from its initial formation until its mature state. The neurohypophysis is the part of the pituitary gland that secretes hormones involved in blood pressure regulation.

Identifier: GO:0021985
Synonyms: neurophysis development; posterior pituitary development; posterior pituitary gland development
Parent terms: is a gland development; part of pituitary gland development
Child terms with annotated genes: neurohypophysis morphogenesis (1)
Aspect: biological process
Evidence codes: IMP mutant phenotype

Genes annotated directly (1):
- fgf3 (fibroblast growth factor 3): acts upstream of or within, IMP PMID:23404108

Further genes annotated to more specific terms (1):
oxtra
